Organism: Homo sapiens
Source: DSigDB
Evidence: text mining of abstracts

Genes named with it (19):
- CYGB (cytoglobin): PMID 19823813, 21112752, 21805352, 20503933, 23428312
- GJA1 (gap junction protein alpha 1): PMID 20473391, 20938361, 24262135, 20951232, 21205823, 20687122
- CASP3 (caspase 3): PMID 22223358, 23851347, 20197124, 23848973, 19578131, 22483064
- CYP2C8 (cytochrome P450 family 2 subfamily C member 8): PMID 24028619, 21112752, 21112752, 21112752, 23428312, 24332840
- LDHA (lactate dehydrogenase A): PMID 24959608, 20504803, 21651765, 21651765, 21122971, 24519755
- ATP1B1 (ATPase Na+/K+ transporting subunit beta 1): PMID 21057029, 22533905, 22691950, 22727780, 19944162, 22027652
- WLS (Wnt ligand secretion mediator): PMID 24974576, 20150589, 22469515, 22819804, 22819804, 22563480
- KIF22 (kinesin family member 22): PMID 23232329, 21040787, 21040787, 20858605, 20858605, 20096356
- PGP (phosphoglycolate phosphatase): PMID 23620989, 23165942, 24238300, 19189384, 21483866, 24658017
- ABCC2 (ATP binding cassette subfamily C member 2): PMID 21605668, 22469515, 22469515, 19823813, 23041646, 23742857
- BCL2 (BCL2 apoptosis regulator): PMID 22591113, 22133307, 22541073, 22564366, 20592245, 24658017
- PRDX2 (peroxiredoxin 2): PMID 23070745, 22819804, 23041646, 21414769, 23935819, 22770743
- GYPE (glycophorin E (MNS blood group)): PMID 23041646, 23428312, 23428312, 24332840, 24332840
- F3 (coagulation factor III, tissue factor): PMID 22037185, 22037185, 21056642, 23398516, 23050671, 22180428
- CYCS (cytochrome c, somatic): PMID 22906710, 22948357, 23874723, 22351781, 20523339, 21185334
- ABCC3 (ATP binding cassette subfamily C member 3): PMID 24974576, 22563480, 22942241, 20190417, 20222053, 23428312
- ATP8A2 (ATPase phospholipid transporting 8A2): PMID 23270672, 23874723, 21932038, 22351781, 22833057, 23041646
- CDT1 (chromatin licensing and DNA replication factor 1): PMID 21657832, 23012425, 24354179, 23070745, 23070745, 20025245
- ABCG2 (ATP binding cassette subfamily G member 2 (JR blood group)): PMID 20150589, 24058883, 21302361, 22942241, 21805352, 20222053

Compound: calcein
